# Sema4D induced cell migration and growth-cone collapse

Organism: Homo sapiens
Source: Harmonizome dataset Reactome Pathways 2024
Set type: pathway
Association: protein-pathway associations from curated pathways
Measurement: association by literature curation

Genes (20):
ARHGEF11, ARHGEF12, ERBB2, LIMK1, LIMK2, MYH10, MYH11, MYH14, MYH9, MYL12B, MYL6, MYL9, PLXNB1, RHOA, RHOB, RHOC, RND1, ROCK1, ROCK2, SEMA4D

Link: https://reactome.org/PathwayBrowser/#/R-HSA-416572
